FOXI1
Homo sapiens, Harmonizome dataset JASPAR Predicted Transcription Factor Targets

forkhead box I1. This gene belongs to the forkhead family of transcription factors which is characterized by a distinct forkhead domain. The specific function of this gene has not yet been determined; however, it is possible that this gene plays an important role in the development of the cochlea and vestibulum, as well as embryogenesis. Mutations in this gene may be associated with the common cavity phenotype. Two transcript variants encoding different isoforms have been found for this gene. [provided by RefSeq, Jul 2008] (NCBI Entrez Gene Database, 2299)

Link: http://www.ncbi.nlm.nih.gov/gene/2299
Set type: transcription factor
Association: target gene-transcription factor associations predicted using known transcription factor binding site motifs
Measurement: association by computational motif search

Genes (214):
CNEP1R1 DDAH1 UBE2QL1 C1orf162 ADH6 FBXO32 ABHD16A REXO1L2P CD163 NOLC1 TRPC3 PRRC2A ZFP57 GNAO1 COMMD3-BMI1 MIXL1 NTNG1 C11orf58 EVI2B LRRC43 TCF12 OR5AK2 FLOT1 BRD2 PARP9
GSTT4 ANKRD26 FSAF1 ENPP3 LOC391322 BCAR4 HDAC9 ACTR8 WHAMMP2 MIR3687-1 LOC401242 ZNF10 HPF1 RAB3IP XPNPEP1 HSPA6 VGLL4 NFKB2 MIR520B RNF39 LOC200726 CARHSP1 YY1AP1 PADI4 DEFB114
MIR3648-1 ACTN4 TKTL1 STX19 CDC14C FCGR1BP PRR20E BMPER BBS9 TCF19 SHOC1 CYP21A2 LOC100506085 HP1BP3 PTER EPN2 DDX39B GIPC1 PSMB7 RAD51 RPL13AP6 MIR516A1 EPGN IQCB1 NME1
HCG26 GNL1 ITGAD BOLA2B RALYL MAP3K6 RTN3 L3MBTL1 NEU1 PHYH ZNF480 TNF ZNF781 ZBTB3 RAB2B OTOAP1 PHF11 WEE1 TBCCD1 REXO1L1P RBM39 LINC01549 TMEM138 FBLL1 MTURN
CBX2 EIF4EBP1 NSMCE2 SAR1B ZNF782 LARGE2 GFRA3 TRNAU1AP EPSTI1 CCDC91 HADHB EGFLAM SRGAP1 LAMC3 TEDDM1 PSMD8 RILPL1 CXXC5 LINC00685 DPY19L2P3 SLC6A7 BLID HARS2 BTN3A2 AMMECR1
ARF1 CCL5 OGG1 UBXN2B SEPHS2 WDSUB1 PEX13 PRR20B TRMT10A DPY19L3 PEX6 MILR1 FTH1P3 PAAF1 TERF1 COMMD3 TRIM26 MVK ARHGAP6 EPYC GPR151 EHMT2 PTTG3P QPCTL PRR20A
WASHC2A COX6B1 ZNF260 RFLNB IL4I1 MIR320C2 RPL13P5 DDX23 GHDC PRR20C SH2B1 CALU CDK8 MIR873 ATP5MJ OPRM1 SIN3B PSMD12 PRRG1 WDR54 PRR20D PYCR2 IRS2 BOLA2 CAPN1
VARS1 TNXB GTPBP6 SLC25A26 CTRC SCD5 ATP6V1G2-DDX39B POLR1E DTNA ZFYVE1 UNC93B1 ZIC5 CD209 DLAT DGKZ PIGP F11R KRTAP3-1 MYH10 PRKAR1B TAS2R41 HPX TRAPPC3 MTMR10 GPHRB
LSM2 LRRC47 PEG10 NT5DC2 TRIM40 NBPF14 RAD1 KIR2DL4 UGGT1 HCP5 WNT8B HLA-E SLC60A2 DHTKD1
